TWIST1 (twist family bHLH transcription factor 1)
Homo sapiens, ChEA3 tissue library, brain

Content: genes co-expressed with the factor in samples of this tissue

Co-expressed genes (300):
PRRX1, COL5A2, COL1A2, PCOLCE, CPED1, HMCN1, ADGRA2, DDR2, EDNRA, COL21A1, EMILIN1, PEAR1, MME, MEOX2, FBLN2, NPR3, COL3A1, COL12A1, KAZALD1, SVEP1, FBN1, ALX4, TNMD, COL25A1, CDH11,
LAMB1, CXCL12, COL5A1, MTND4P29, PDGFRB, COL26A1, LUM, EDN3, PCSK9, DCN, COL6A2, B3GNTL1P1, FBN2, CD248, COL14A1, MXRA5, RP11-183C12.1, XPNPEP2, TBX15, FKBP10, COL6A3, ARHGAP29, ZSWIM5P3, FBN3, NID2,
RRBP1, TWIST2, FSTL1, OLFML2B, TBX18, GAS2, RPS12P20, BARX1, NID1, RARG, PRPH2, P4HB, SERPINH1, MEGF6, VCAN, CTD-2522E6.4, ZNF70P1, NYNRIN, SIX1, MYF5, COL1A1, CLMP, KANK2, DAB2, COL6A1,
CALR, IGFBP4, WNT5A, FLNB, ARR3, ADAMTS2, SNAI2, ADAMTSL1, CCDC80, PXDN, KIRREL1, GLT8D2, COL13A1, LGALS1, YAP1, LOXL2, MMP14, FBLN1, PTK7, SPARC, IL1R1, COPZ2, LAMA2, TBX2, FN1,
TGFB1, P3H1, FOXC1, TPM4, MTCO1P19, SULF2, PRSS56, PPIB, ADAMTS1, COL8A2, MFAP4, NKX3-2, SEC61A1, NIBAN2, EHD2, MMP2, PTH1R, ITGA5, SERTAD4, ADAMTS6, COL16A1, REN, OSR2, LOXL1, SCARF2,
AGTR2, HMX1, TBC1D2B, BMP1, ECEL1, SLC22A13, S100A11, PDIA3, PRRX2, CCN4, EFEMP2, HMGA2, LAMA4, RPL23AP10, CAVIN1, TLN1, LAMC1, PLOD1, CREB3L1, ADAMTS12, SEC24D, OR6A2, RBMS1, S1PR3, ISLR,
MXRA8, KCTD12, LOX, ZSCAN23, SIX2, ADAM33, GANAB, COL23A1, CYCSP44, C1QTNF7, MARVELD1, CTSK, SSC5D, CTSB, P4HA2, TCIRG1, MYOF, CD109, CTB-60B18.22, AHR, ABCB4, CUL7, CAV1, KERA, RP11-495P10.9,
FOXC2, TNFAIP6, OLFML1, COL2A1, SND1, SHC1, HAND2, PCDH18, DCHS1, CPA4, PRKCSH, CCL18, TPM2, ITGA1, TGFB3, LHFPL2, SLC4A2, IGFBP6, CSPG4, SLC38A11, ETS1, HSP90B1, P4HA1, HOXD11, HSPA12B,
BNC2, TGFBR2, COL15A1, PARVA, COL11A1, PDLIM7, CALU, DDX25, BEND3P1, ITGB1, PAPPA, CYP1B1, CKAP4, CGB7, PTGER2, POGLUT3, ROR1, H6PD, CHPF2, DKK2, LTBP4, POSTN, P3H3, EMP1, S100A6,
CXCL13, COL18A1, SEMA3F, LASP1, FBXL9P, TMEM132C, TRIB1, ARSI, CD276, QSOX1, FOXL1, PHLDB2, HGF, ADAMTS15, PLP2, MAB21L2, IGF2R, TRAM2, INHBA, CLIC4, TIMP1, HDLBP, MMP23A, NT5DC2, CAVIN3,
CAPN2, COL4A2, LAMB2, PLOD2, COL7A1, LAMP1, GPX8, IGSF3, FLNA, INPPL1, SVIL, GALNT10, CREB3L2, HSPG2, FAP, MVP, GPNMB, INSRR, CPXM1, MLPH, SLC16A3, HEPH, ITGBL1, GALNT2, AQP9,
EMILIN2, MRC2, VCL, STRA6, ACTN1, ERGIC1, ECE1, PIEZO1, ACTN4, FRMD6, ANKRD52, SLC25A39P1, TEAD3, TGFBI, LTBP1, PALM2AKAP2, CNN2, VASN, MYO1C, DACT1, ADAMTS7, ARFGAP1, SYDE1, FXYD5, EMP3
